Phenotype: hypaxial muscle hypoplasia
Species: Mus musculus
Database: Mouse Genome Informatics, Mammalian Phenotype annotations of single-gene genotypes
Description: decrease in the number of normal cells in normal arrangement in the hypaxial muscle, typically resulting in decreased size
Identifier: MP:0003359
Synonyms: hypoplastic hypaxial muscle
Parent terms: is a muscle hypoplasia; is a abnormal hypaxial muscle morphology

Genes whose perturbation gives this phenotype (2):
- Gab1 (growth factor receptor bound protein 2-associated protein 1): Gab1<tm1Wbm>/Gab1<tm1Wbm> PMID:10995442; Gab1<tm1Wbm>/Gab1<tm1Wbm> PMID:16166380
- Met (met proto-oncogene, receptor tyrosine kinase): Met<tm1Cbm>/Met<tm1Cbm> PMID:7651534; Met<tm1Cbm>/Met<tm1Cbm> PMID:12388344
